Organism: Homo sapiens
Source: Rat Genome Database disease ontology annotations
Evidence codes: EXP inferred from experiment; IAGP association of genotype and phenotype

Genes annotated directly (4):
- ACE (angiotensin I converting enzyme): EXP from CTD PMID:16116425; IAGP from ClinVar; IAGP from OMIM; 9 more
- AGT (angiotensinogen): EXP from CTD PMID:16116425; IAGP from ClinVar; IAGP from OMIM; 3 more
- AGTR1 (angiotensin II receptor type 1): EXP from CTD PMID:16116425; IAGP from ClinVar; IAGP from OMIM; 5 more
- REN (renin): EXP from CTD PMID:16116425; IAGP from ClinVar; IAGP from OMIM; 4 more

Disease: Renal Tubular Dysgenesis
This disease is a severe disorder of renal tubular development characterized by persistent fetal anuria and perinatal death, probably due to pulmonary hypoplasia from early-onset oligohydramnios (the Potter phenotype). Absence or paucity of differentiated proximal tubules is the histopathologic hallmark of the disorder.
Identifier: DOID:9006137
Synonyms: Allanson Pantzar McLeod Syndrome; autosomal recessive renal tubular dysgenesis; Primitive renal tubule syndrome; Renal tubular dysgenesis; RENAL TUBULAR DYSGENESIS OF GENETIC ORIGIN; Renotubular dysgenesis
Parent terms: is a kidney disease
